Non-Functioning Pituitary Gland Neoplasm
Homo sapiens, Harmonizome dataset DisGeNET Gene-Disease Associations

Link: https://www.disgenet.org/browser/0/1/0/C0338078
Set type: disease
Association: gene-disease associations curated from genetic association studies
Measurement: genetic association by data aggregation from genome-wide association and other genetic association studies

Genes (52):
ESR1 POMC SSTR5 TGFB1 FSHR SST PRL NR2C2 IGF1 PIK3CB CDKN2C BCL2L11 ITGB4 SSTR4 LIF PTTG1 SSTR1 CDKN1B GH1 FGFR2 WIF1 AKT1 TRHR GNAI2 SNED1
BRD2 ADM PREB MEN1 GADD45G CDKN2B USP14 CDK2 GATM SSTR2 PIK3CD EGFR CCND1 GNAS DRD2 MIB1 AIP ITGA6 QTRT1 TP53 PIK3CA SLC27A2 CDKN1A PIK3CG CDKN2A
TBX19 HSD11B1
